Organism: Saccharomyces cerevisiae S288C
Source: Saccharomyces Genome Database phenotype annotations

Genes whose perturbation gives this phenotype (23):
- SAM2 (methionine adenosyltransferase SAM2): null, homozygous diploid, significant decrease in the concentration of ATP relative to wt cells PMID:38961653
- SMN1 (Smn1p): overexpression, classical genetics, reduction in the levels of ATP relative to wt cells PMID:35123996
- MYG1 (Myg1p): null, classical genetics, nonfermentable carbon source, dramatic reduction in the levels of ATP in cells grown on glycerol PMID:31081026
- ZNF1 (DNA-binding domain containing protein): null, classical genetics, both fermentable and nonfermentable carbon sources PMID:25673751
- ADK1 (adenylate kinase ADK1): null, classical genetics PMID:18433446
- ATP23 (putative metalloprotease): null, classical genetics, levels of ATP synthesis are decreased relative to wt PMID:33924665; null, classical genetics, lithium hexafluorophosphate (1mM), levels of ATP synthesis are decreased to <25 nmol/mg in the null mutant treated with LiPF6, compared PMID:33924665
- YPC1 (phytoceramidase): overexpression, classical genetics, overexpression results in lower levels of ATP compared to cells overexpressing a catalytically inact PMID:27008706
- QCR6 (ubiquinol--cytochrome-c reductase subunit 6): null, classical genetics, levels of ATP synthesis are decreased relative to wt PMID:33924665; null, classical genetics, lithium hexafluorophosphate (1mM), levels of ATP synthesis are decreased to <25 nmol/mg in the null mutant treated with LiPF6, compared PMID:33924665
- ATP2 (F1F0 ATP synthase subunit beta): reduction of function, classical genetics, G2/M phase | alpha factor block release, reduced cellular ATP levels and decreased mitochondrial membrane potential in synchronized cells in  PMID:36030696
- PET9 (ADP/ATP carrier protein PET9): null, classical genetics, level of mitochondrial ATP significantly reduced PMID:29688796; reduction of function, classical genetics, level of mitochondrial ATP significantly reduced PMID:29688796
- ATP11 (Atp11p): null, classical genetics, levels of ATP synthesis are decreased relative to wt PMID:33924665
- COX6 (cytochrome c oxidase subunit VI): null, classical genetics, stationary, reduced ATP levels compared to wt cells PMID:38713053
- GND1 (phosphogluconate dehydrogenase (decarboxylating) GND1): null, classical genetics, allyl alcohol (0.6mM), although wt cells displayed a reduction in intracellular ATP content after exposure to allyl alcohol PMID:41009611
- ATP10 (Atp10p): null, classical genetics, levels of ATP synthesis are decreased relative to wt PMID:33924665; null, classical genetics, lithium hexafluorophosphate (1mM), levels of ATP synthesis are decreased to <25 nmol/mg in the null mutant treated with LiPF6, compared PMID:33924665
- QCR2 (ubiquinol--cytochrome-c reductase subunit 2): null, classical genetics, levels of ATP synthesis are decreased relative to wt PMID:33924665; null, classical genetics, lithium hexafluorophosphate (1mM), levels of ATP synthesis are decreased to <25 nmol/mg in the null mutant treated with LiPF6, compared PMID:33924665
- COX14 (Cox14p): null, classical genetics, levels of ATP synthesis are decreased relative to wt PMID:33924665; null, classical genetics, lithium hexafluorophosphate (1mM), levels of ATP synthesis are decreased to <25 nmol/mg in the null mutant treated with LiPF6, compared PMID:33924665
- UBP2 (ubiquitin-specific protease UBP2): null, classical genetics, more fragmented mitochondria PMID:40608842
- NFU1 (Nfu1p): null, classical genetics, decreased ATP content relative to wt, similar to what is observed in the deletion mutant; reduction- PMID:40233434
- COX12 (cytochrome c oxidase subunit VIb): null, classical genetics, levels of ATP synthesis are decreased relative to wt PMID:33924665; null, classical genetics, lithium hexafluorophosphate (1mM), levels of ATP synthesis are decreased to <25 nmol/mg in the null mutant treated with LiPF6, compared PMID:33924665
- AAG1 (TORC1-signaling effector AAG1): overexpression, classical genetics, stationary, reduced ATP levels compared to wt cells PMID:38713053
- RMD9 (Rmd9p): null, classical genetics, stationary, reduced ATP levels compared to wt cells PMID:38713053
- PET100 (Pet100p): null, classical genetics, stationary, reduced ATP levels compared to wt cells PMID:38713053
- COX5A (cytochrome c oxidase subunit Va): null, classical genetics, levels of ATP synthesis are decreased relative to wt PMID:33924665; null, classical genetics, lithium hexafluorophosphate (1mM), levels of ATP synthesis are decreased to <25 nmol/mg in the null mutant treated with LiPF6, compared PMID:33924665

Phenotype: chemical compound accumulation: decreased (ATP)
Parent terms: is a chemical compound accumulation: decreased
